# regulatory RNA binding

Organism: Canis lupus familiaris
Source: Gene Ontology annotations
Aspect: molecular function
Evidence codes: IEA electronic annotation

Binding to a small regulatory RNA, a short RNA (usually 50-200 nt long) that is either independently transcribed or processed from a longer RNA by an RNAse enzyme.

Genes annotated directly (1):
- DICER1 (dicer 1, ribonuclease III): enables, IEA

Further genes annotated to more specific terms (30):
A0A8I3MZW6 A0A8I3PKA5 AGO1 AGO2 ARB2A CNOT7 DDX21 DHX9 HNRNPA2B1 LOC119868017 LOC486307 PIWIL1 PIWIL2 PIWIL4 PNPT1 PRKRA PUM2 QKI RBM10 RC3H1 SOCS3 SOX4 SPOUT1 TARBP2 TLR9
TRIM71 ZC3H10 ZC3H7A ZC3H7B ZNF346

Identifier: GO:0061980
Parent terms: is a RNA binding
Child terms with annotated genes: piRNA binding (5); siRNA binding (8); miRNA binding (19)
